MATN1-AS1
Homo sapiens, miEAA, NPInter mature

microRNAs (17):
- hsa-miR-3184-3p
- hsa-miR-299-3p
- hsa-miR-29a-5p
- hsa-miR-7153-5p
- hsa-miR-217-5p
- hsa-miR-106b-3p
- hsa-miR-125b-5p
- hsa-miR-328-3p
- hsa-miR-215-5p
- hsa-miR-29b-2-5p
- hsa-miR-146a-3p
- hsa-miR-192-3p
- hsa-miR-423-5p
- hsa-miR-4319
- hsa-miR-874-3p
- hsa-miR-125a-3p
- hsa-miR-127-5p
